# ZNF681 (zinc finger protein 681)

Organism: Homo sapiens
Source: ChEA3 tissue library, lung
Content: genes co-expressed with the factor in samples of this tissue

Co-expressed genes (300):
ZNF726, ZNF677, ZNF714, ZNF626, ZNF813, ZNF43, CTD-2245F17.3, ZNF738, ZNF506, ZNF675, ZNF788P, ZNF826P, ZNF793, ZNF28, ZNF525, ZNF85, ZNF736, TEX15, ZNF610, ZNF562, ZNF844, ZNF345, ZNF568, ZNF544, ZNF880,
ZNF426, PUS7L, ZNF493, ZNF665, ZKSCAN3, ZNF480, ZNF93, RP11-307A17.2, NANOG, ZNF702P, ZNF329, PDE6A, ZNF667, MPPED2, SPATA33, ZNF529, TBC1D32, ZNF253, RP1L1, KIF6, CTD-2554C21.2, ZNF555, ZNF556, RP11-169L17.3, ZNF429,
MMS22L, ZNF585A, ZNF571, CYB5R5, SLC24A2, ZNF431, ZNF765, EYS, PLEKHD1, ZNF8, AC008072.1, AC073333.1, TSSC2, LRRC57, RP5-1063M23.3, ZNF528, METTL6, LRRTM4, ZNF519, ZNF124, GALR1, UGT2A1, DBT, KIR3DX1, CHRNA7,
ZNF724, ZNF717, THAP6, GTPBP10, PACRGL, ZNF273, FAM221A, ZFP42, STRC, CCDC150, RP11-74M13.4, MTAP, ZNF674, SYCP1, UGT8, ZNF347, SYT16, CA5A, GYG2P1, SLC51A, ZNF527, KCNB1, ZNF850, CHEK2, SCART1,
RP1-76C18.1, SACK1F, ABHD12B, RP11-231P20.2, AC004813.1, CTC-281F24.3, ACBD7, METTL8, SRD5A1, NME7, TRUB2, XKR9, MCF2L2, ILDR2, GABRG3, GADL1, RP11-9J18.1, CRYBB2P1, DRAXIN, SLC5A12, FRRS1L, ELOC, MGAT4C, DGKB, ASPA,
ZNF841, TCAF2, POU6F2, SHC4, ZNF670-ZNF695, KCNH5, TYRO3, C2orf81, ZNF257, NIBAN3, GTF2IP13, ZNF773, A1BG, ORC6, ACSM2B, EFCAB11, ZNF843, ALG10B, PATE4, TCF23, RPS6KA5, L2HGDH, PRR19, HERC2P8, TMEM192,
OPRM1, RP11-484L7.2, HERC2P5, LYRM7, TRPV3, ANKLE1, PGM5P2, ZNF708, FERRY3, ZNF320, CHRM5, DYNAP, NUBPL, RP5-1000K24.2, MYO15A, MRPS17P1, CCDC122, DISP2, RIMS2, ZNF225, TIAM2, RGMA, PCDHGA8, NXNL2, TPH2,
CLLU1, HELB, TIGD1, ZDHHC15, RP11-308D16.2, KSR2, GINS3, GLIPR1L2, PCDHGA6, MED9, UNC13C, EFCAB3, LCLAT1, MYT1L, SLC22A25, UTS2B, CCDC169, SIGLEC8, FAM47E, RP11-10O17.1, ZNF730, RAD51D, TPTE2P2, MTRFR, RP11-153M7.3,
SLCO1A2, CSMD3, C4BPB, SLC14A2, CT45A8, PCDHA4, TECRL, RP11-47I22.4, RPL3L, SPRYD4, GSG1, ZNF639, IGFL4, SLC24A4, RP11-536C10.3, RP11-402K9.1, SLC27A5, KIAA2012, RP11-290L7.5, SERPINA10, LDHAL6CP, ATP6V0A2, C12orf60, OTOG, ZNF383,
AC017081.1, AC017081.3, LIPG, COL28A1, CCDC30, SLC35E3, RDH16, ZNF785, LINC02898, LRTM3, SFXN2, RP11-526A4.1, ESCO1, DPY19L2P2, RP11-192H23.4, UNC80, ACOT11, ZSCAN30, SULT1C5P, ZNF107, MS4A4E, AP002962.1, TMEM182, TUBGCP4, OPRD1,
CCDC125, BBS5, CYP2E1, AC009060.1, TPM3P9, CFAP107, ZFP82, PDE12, TTC7B, ZNF396, CCDC83, DOCK11P1, MTO1, ZNF549, CMSS1, FAM9B, ZBTB8A, C4orf36, CYP1A2, OR7D2, HTN1, EPPIN, C2CD3, CPSF2, KLHL33,
RGSL1, ZNF486, GNRHR2, ZNF676, MYLK3, GRIN2B, XKR4, SEPTIN14, CNKSR3, IQCF3, RP11-104C4.2, DUX4L26, SPATA6L, RP11-386I23.1, ZNF99, ZBTB8B, CCDC144A, SPINK9, CDH8, ZC3H11D, CYP4A22, FAM111B, LYRM4, RP1-274L7.4, C15orf40
